# membrane depolarization during cardiac muscle cell action potential

Organism: Homo sapiens
Source: miEAA, miRPathDB GO Biological process mature

microRNAs (3):
hsa-miR-1-3p, hsa-miR-133a-3p, hsa-miR-133b
